# microfibril binding

Organism: Gallus gallus
Source: Gene Ontology annotations
Aspect: molecular function
Evidence codes: IBA biological aspect of ancestor; IEA electronic annotation

Binding to a microfibril, any small fibril occurring in biological material.

Genes annotated directly (1):
- LTBP2 (latent transforming growth factor beta binding protein 2): enables, IBA

Genes annotated directly: enables, IEA (4):
VWA1, ADAMTSL2, LTBP1, MFAP5

Identifier: GO:0050436
Parent terms: is a extracellular matrix binding
